Disease: Organized pneumonia
Species: Homo sapiens
Database: DisGeNET, all sources
UMLS: C0264383
Class: Disease or Syndrome

Score below 0.1, mostly text-mined (6):
ALB, CXCR3, IL17A, CCL2, CXCL11, TRIM21
